Organism: Homo sapiens
Source: ChEA3 tissue library, hematopoietic
Content: genes co-expressed with the factor in samples of this tissue

Co-expressed genes (299):
TRIM10, TNS1, YPEL4, EPB42, DMTN, STRADB, HEMGN, TRIM58, SLC4A1, KLHDC8A, GYPA, SLC2A1, HBD, TRAK2, NATD1, PHOSPHO1, FHDC1, ALAS2, TSPAN5, GYPC, FECH, PLEK2, SLC6A9, EIF2AK1, SLC25A37,
ACHE, OSBP2, RANBP10, RAB3IL1, ATOSB, SELENBP1, PAQR9, SNCA, GMPR, TMCC2, MIMS2, CPEB4, KLF1, BCL2L1, XPO7, MXI1, TMOD1, GLRX5, PIGQ, DCAF12, EPB41, ABCB10, SLC25A39, TMEM63B, KAT2B,
IFIT1B, FOXO4, SOX6, SLC6A8, RAP1GAP, TENT5C, CHST2, AHSP, BPGM, CPOX, TLCD4, HBM, UBE2H, BNIP3L, MKRN1, AQP1, SLC22A23, RNF123, NUDT4, SLC36A1, SLC30A1, UBXN6, BSG, RHCE, GYPB,
HMBS, MICAL2, RP11-730A19.9, TBC1D22B, NCEH1, MRGPRE, OMP, PPP2R5B, RAB6B, FOXO3, WNK1, ABCB6, RNF10, EPOR, FBXO30, BTNL10P, MAP2K3, NUDT4B, NUDT4P2, KIF26A, HECTD4, FAXDC2, CTC-756D1.1, GUK1, RHAG,
RP11-372E1.7, ANKRD9, RP11-468E2.6, VCF1, SLFN14, ANK1, TOP1, SPTB, RP11-65B23.5, STK11, LPIN2, TMBIM1, SLC14A1, GPR146, SEC62, FAM117A, STOM, USP12, ARHGEF37, ABCG2, KRT1, TUBB2A, RIOK3, SRXN1, TCP11L2,
TSPO2, MARCHF8, FBXO7, ADIPOR1, FKBP8, UBAP1, PITHD1, ACSL6, HBB, RBM38, NFIX, SMIM5, ALAD, LGALS3, TRBV20OR9-2, ERFE, BLVRB, SLC6A19, SPTA1, KEL, TANGO2, CDC34, PRDX2, GDE1, RNF11,
RAD23A, OR2W3, RPIA, SLC6A18, CPSF1P1, UBB, SIAH2, TNXB, RILP, GCLC, VN1R42P, HBA2, BBC3, HBA1, EMC3, DNAJB2, CLK3, MOSPD1, SHISA7, XK, PIK3R2, TBCEL, SOFU1, MINPP1, TERF2IP,
SERPINH1P1, TSPAN17, ERMAP, KLF3, CR1L, DHRS13, PIM1, MKNK2, HEPACAM2, MBNL3, RIPOR3, R3HDM4, FZD5, DNAJA4, MYL4, OPTN, GDF15, PNP, BBOF1, FBP2P1, ESPN, RHD, OR52A5, RFPL2, TESC,
CDC27, NDUFA5P8, SLC1A5, CA3, RNF182, ARL4A, ARHGEF12, MED25, ARHGAP42, LRP10, UBE2O, TMEM86B, CMAS, FITM1, ARHGAP23, NHLRC4, CCDC71L, AQP3, LBH, HDGF, PI4K2A, MGAT3, PSMF1, ZNF653, ADAMTS7P3,
MRGPRG, ATP1B2, RFESD, SHISA4, PAGE2B, CD46P1, HAGH, DCAF11, RP3-465N24.5, MFHAS1, CA2, RP13-228J13.6, SMCO3, AP2A1, TDH, MFSD2B, PCGF5, ISCU, UBAC1, OR6K4P, CA1, PCDH1, E2F4, XG, WDR81,
OR1L4, NFE2, IGFALS, HK1, ST6GALNAC4, CNPPD1, RUNDC3A, HPS1, POMGNT2, SPRR2F, SLC38A5, ZMAT2, MOB1B, FZR1, PINK1, ART4, ITLN1, ELMO3, CCNF, AC073850.6, PPM1A, NPL, SLC7A5, C9orf78, PDZK1IP1,
CLCN3, HES6, RP11-38J22.2, A4GALT, FGFR1OP2, CDKN1B, GDPD5, TFDP1, ABCC13, YBX3, ACKR1, KLHDC8B, EHBP1L1, SMOX, UFSP1, WDR26, WDTC1, RSAD2, CDKN2C, AC010547.9, TAL1, FOXD4L1, WBP2, GABARAPL1

Transcription factor: JAZF1 (JAZF zinc finger 1)
